Enlarged vestibular aqueduct
Homo sapiens, Enrichr library Jensen DISEASES

Set type: genes associated with a disease
Resource: http://diseases.jensenlab.org/

Genes (9):
GJB3, GJB2, ATP6V1B1, KCNJ10, SLC26A4, FOXI1, GJB6, DNAJC14, ATP6V0A4
